Phenotype: Bradypnea
Species: Homo sapiens
Database: Human Phenotype Ontology gene annotations
Description: Bradypnea is referring to breathing that is abnormally slow.
Identifier: HP:0046507
Parent terms: is a Abnormal pattern of respiration

Genes with this phenotype in their diseases (1):
- NAXE (NAD(P)HX epimerase): encephalopathy, progressive, early-onset, with brain edema and/or leukoencephalopathy, 1 (OMIM:617186, 2/6)
